# Podocyte, Urine

Organism: Homo sapiens
Source: CellMarker 2.0
Tissue: Urine
Condition: normal

Marker genes (2):
- NPHS1 (NPHS1 adhesion molecule, nephrin): experiment (PMID 33531352)
- NPHS2 (NPHS2 stomatin family member, podocin): experiment (PMID 33531352)

Cell Ontology: CL:0000653
Papers: Urinary Single-Cell Profiling Captures the Cellular Diversity of the Kidney. Journal of the American Society of Nephrology : JASN 2021 (PMID 33531352)
